# Atrial Septal Defect

Organism: Homo sapiens
Source: Enrichr library GeDiPNet 2023
Set type: genes associated with a disease
Resource: http://gedipnet.bicnirrh.res.in/

Genes (256):
ABCC8, ABL1, ACTC1, ACTL6A, AGGF1, AMER1, ANK1, ARHGAP31, ARID1A, ARID1B, ARVCF, ASXL1, ASXL2, ATIC, ATP6V1A, ATP6V1E1, AUTS2, B3GALT6, B3GLCT, BAZ1B, BCOR, BCR, BMP2, BMPR1A, BRAF,
BRCA1, BRCA2, BRIP1, BUB1, BUB1B, BUB3, C2CD3, CCBE1, CCDC22, CDC45, CDK13, CEP120, CEP290, CEP57, CHD7, CHRM3, CHST14, CITED2, CLIP2, COL1A1, COL5A1, COL5A2, COMT, COX7B, CREBBP,
CRKL, CTU2, CYP11A1, DACT1, DHCR7, DIPK1A, DMD, DNMT3A, DYNC2LI1, ECE1, EFTUD2, ELN, EP300, ERCC4, ESCO2, EVC, EVC2, FANCA, FANCB, FANCC, FANCD2, FANCE, FANCF, FANCG, FANCI,
FANCL, FANCM, FBN2, FGFR1, FGFR2, FGFR3, FIG4, FKTN, FLNB, FOXC1, FOXF1, G6PC3, GABRQ, GATA4, GATA5, GATA6, GDF1, GJA1, GLI1, GLI3, GP1BB, GPC3, GPC4, GPC6, GPX4,
GTF2I, GTF2IRD1, HAAO, HCCS, HDAC8, HIRA, HNRNPK, HRAS, HSPA9, HSPG2, JAG1, JMJD1C, KANSL1, KAT6A, KAT6B, KDM5B, KDM6A, KIAA0586, KIF11, KIF15, KMT2A, KMT2D, KRAS, LARP7, LETM1,
LIMK1, LMNA, LONP1, LYST, MAD2L2, MAP2K1, MAP2K2, MAPK1, MASP1, MED12, MEIS2, MKKS, MMP14, MMP2, MMP21, MMUT, MRAS, MYH6, MYH7, MYRF, MYT1L, NAA10, NDUFB11, NEK9, NELFA,
NFIX, NIPBL, NKX2-1, NKX2-5, NODAL, NOTCH2, NPHP3, NSD1, NSD2, NXN, OTUD6B, PALB2, PAX3, PCGF2, PCNT, PEX19, PHF6, PIGA, PIGN, PIK3R2, POLA1, POR, PQBP1, PTEN, PTPN11,
RAB23, RAD21, RAD51, RAD51C, RAF1, RBM10, RBM8A, RERE, RFC2, RFWD3, RIT1, RNU4ATAC, ROR2, RPL27, RPL5, RPS17, RREB1, SALL1, SALL4, SCN4A, SEC24C, SEMA3E, SETBP1, SETD5, SH2B1,
SHANK3, SHOC2, SIK3, SKIC2, SKIC3, SLC19A2, SLC25A24, SLX4, SMARCE1, SMC1A, SMC3, SMN1, SNRPB, SON, SOS1, SPECC1L, STIM1, STK4, STRA6, TALDO1, TBL2, TBX1, TBX2, TBX20, TBX22,
TBX4, TBX5, TGDS, TLL1, TMCO1, TMEM258, TMEM87B, TMEM94, TPM1, TRAIP, TRIP12, TRIP13, TTN, TTN-AS1, TXNL4A, UBE2T, UBE3B, UBR1, UFD1, UPF3B, USP9X, VAC14, VPS33B, WASHC5, WT1,
XRCC2, XYLT2, ZDHHC9, ZEB2, ZIC3, ZMPSTE24
